Organism: Homo sapiens
Source: Enrichr library Jensen COMPARTMENTS
Set type: proteins located in a subcellular compartment
Resource: http://compartments.jensenlab.org/

Genes (14):
- AQP1 (aquaporin 1 (Colton blood group))
- AXL (AXL receptor tyrosine kinase)
- DERL1 (derlin 1)
- DYNLT1 (dynein light chain Tctex-type 1)
- FMR1 (fragile X messenger ribonucleoprotein 1)
- IFIT1 (interferon induced protein with tetratricopeptide repeats 1)
- LMAN1 (lectin, mannose binding 1)
- PI4K2A (phosphatidylinositol 4-kinase type 2 alpha)
- PI4KA (phosphatidylinositol 4-kinase alpha)
- RAB29 (RAB29, member RAS oncogene family)
- SCO1 (synthesis of cytochrome C oxidase 1)
- TAP1 (transporter 1, ATP binding cassette subfamily B member)
- TAP2 (transporter 2, ATP binding cassette subfamily B member)
- TMEM229A (transmembrane protein 229A)

Gene set: GO:0043657
